growth hormone receptor binding
Sus scrofa, Gene Ontology annotations

Binding to a growth hormone receptor.

Identifier: GO:0005131
Parent terms: is a cytokine receptor binding; is a hormone receptor binding
Aspect: molecular function
Evidence codes: IBA biological aspect of ancestor; IEA electronic annotation

Genes annotated directly (5):
- GH1 (growth hormone 1): enables, IEA; IBA
- JAK2 (Janus kinase 2): enables, IBA
- TYK2 (tyrosine kinase 2): enables, IBA; IEA
- JAK1 (Janus kinase 1): enables, IBA; IEA
- JAK3 (Janus kinase 3): enables, IBA; IEA
